Relations of Homo sapiens CASP14 in curated interaction databases, through Pathway Commons

CASP14 interacts with ACE2 (BioGRID) [PMID 36057605]; ALDH3A1 (BioGRID) [PMID 31436131, 33961781]; AMTN (BioGRID) [PMID 33961781]; ANXA2 (BioGRID) [PMID 24981860]; APTX (BioGRID) [PMID 33961781]; ARG1 (BioGRID) [PMID 24981860]; ARHGAP29 (IntAct/BioGRID) [PMID 32203420]; ARHGEF10 (BioGRID) [PMID 32203420]; ARHGEF40 (IntAct/BioGRID) [PMID 32203420]; ATP6AP2 (BioGRID) [PMID 33961781]; AZGP1 (BioGRID) [PMID 24981860]; BLMH (BioGRID) [PMID 24981860]; BTRC (BioGRID) [PMID 37689310]; C18orf21 (BioGRID) [PMID 33961781]; C1orf35 (BioGRID) [PMID 33961781]; CALML5 (BioGRID) [PMID 24981860]; CAPN1 (HPRD) [PMID 12200134]; CASP1 (BioGRID/HPRD) [PMID 9792675]; CASP10 (BioGRID/HPRD) [PMID 9792675]; CASP2 (BioGRID/HPRD) [PMID 9792675]; CASP4 (BioGRID/HPRD) [PMID 9792675]; CASP8 (BioGRID/HPRD) [PMID 9792675]; CCAT1 (BioGRID) [PMID 34431227]; CCDC8 (BioGRID) [PMID 24711643]; CCNC (BioGRID) [PMID 33961781].
CASP14 interacts with CCNF (BioGRID) [PMID 33729478, 36114006]; CCR1 (BioGRID) [PMID 33961781]; CD274 (BioGRID) [PMID 32941674]; CD81 (IntAct) [PMID 26212323]; CDC42 (BioGRID) [PMID 31478661]; CDSN (BioGRID) [PMID 24981860]; CFTR (IntAct) [PMID 22038833, 29924966, 36012204]; CHD3 (BioGRID) [PMID 28977666]; CHD4 (BioGRID) [PMID 28977666]; CHMP4C (BioGRID) [PMID 31586073]; COA5 (BioGRID) [PMID 33961781]; COQ2 (IntAct/BioGRID) [PMID 29128334]; CSNK2A2 (BioGRID) [PMID 35271311]; CTSD (BioGRID) [PMID 24981860]; CUL2 (IntAct/BioGRID) [PMID 21145461]; CUL4A (BioGRID) [PMID 32235678]; CYLD (BioGRID) [PMID 27591049]; DCAF12 (BioGRID) [PMID 37689310]; DDX24 (BioGRID) [PMID 35864588]; DDX39B (BioGRID) [PMID 32989256]; DDX3X (BioGRID) [PMID 34445801]; DSC1 (BioGRID) [PMID 24981860]; DSG1 (BioGRID) [PMID 24981860]; DSP (BioGRID) [PMID 24981860]; E2F6 (BioGRID) [PMID 33961781].
CASP14 interacts with EBF2 (BioGRID) [PMID 33961781]; ERCC3 (BioGRID) [PMID 33961781]; ESR1 (BioGRID) [PMID 33731348]; EZH2 (BioGRID) [PMID 36517590]; FANCD2 (BioGRID) [PMID 31180492]; FCF1 (IntAct/BioGRID) [PMID 28514442, 33961781]; FHIP2A (IntAct) [PMID 34882091]; FLG (BioGRID) [PMID 24981860]; FLG2 (BioGRID) [PMID 24981860]; FN1 (BioGRID) [PMID 23750785]; FTH1 (IntAct/BioGRID) [PMID 28514442, 33961781]; FZR1 (BioGRID) [PMID 33306668]; GALNT9 (BioGRID) [PMID 33961781]; GOT1 (BioGRID) [PMID 33961781]; GPR18 (BioGRID) [PMID 33961781]; GSK3B (IntAct/BioGRID) [PMID 30824926]; GTF2H3 (IntAct/BioGRID) [PMID 24981860]; HSPA1A (BioGRID) [PMID 32687490]; HSPA1B (BioGRID) [PMID 32687490]; HSPA7 (BioGRID) [PMID 32687490]; HSPA8 (BioGRID) [PMID 32687490]; IFNA4 (BioGRID) [PMID 33961781]; IFT88 (IntAct) [PMID 27173435]; ITLN2 (BioGRID) [PMID 33961781]; IVL (BioGRID) [PMID 24981860].
CASP14 interacts with JADE1 (IntAct/BioGRID) [PMID 24981860]; JUP (BioGRID) [PMID 24981860]; KPLCE (BioGRID) [PMID 24981860]; KPRP (BioGRID) [PMID 24981860]; KRT17 (BioGRID) [PMID 29859926]; LIAS (BioGRID) [PMID 33961781]; LOXL2 (BioGRID) [PMID 31409639]; MALAT1 (BioGRID) [PMID 28973437]; MAPT (IntAct) [PMID 26402096]; MCM2 (BioGRID) [PMID 25963833]; MEOX2 (IntAct/BioGRID) [PMID 25416956]; METTL14 (IntAct/BioGRID) [PMID 29507755]; METTL23 (BioGRID) [PMID 23349634]; METTL3 (IntAct/BioGRID) [PMID 29507755]; MOGAT3 (BioGRID) [PMID 33961781]; MRPL38 (BioGRID) [PMID 33961781]; MSH2 (IntAct/BioGRID) [PMID 34591612]; MYC (BioGRID) [PMID 29467282, 35013218]; MYCN (BioGRID) [PMID 35013218]; NCAPD3 (IntAct) [PMID 29028794]; NCBP1 (IntAct) [PMID 32960270]; NCBP2 (IntAct) [PMID 32960270]; NDST2 (BioGRID) [PMID 33961781]; NDUFS5 (BioGRID) [PMID 33961781]; NLRP7 (BioGRID) [PMID 33838681].
CASP14 interacts with OR2A4 (BioGRID) [PMID 33961781]; OTUB1 (IntAct/BioGRID) [PMID 19615732]; PDS5B (BioGRID) [PMID 31010829]; PFDN5 (BioGRID) [PMID 33961781]; PHF8 (BioGRID) [PMID 33961781]; PINK1 (BioGRID) [PMID 31300519]; PKP1 (BioGRID) [PMID 24981860]; PLEKHA4 (BioGRID) [PMID 31091453]; POF1B (BioGRID) [PMID 24981860]; PPP2R2B (BioGRID) [PMID 33961781]; PRDM14 (BioGRID) [PMID 29178343]; PRKAB1 (IntAct/BioGRID) [PMID 20562859]; PRKN (BioGRID) [PMID 24244333]; PRKX (BioGRID) [PMID 33961781]; PRSS16 (BioGRID) [PMID 33961781]; PRSS3 (IntAct) [PMID 24872419]; PSAP (IntAct) [PMID 24872419]; PTDSS1 (BioGRID) [PMID 33961781]; RIPPLY3 (BioGRID) [PMID 33961781]; RNF4 (BioGRID) [PMID 29180619]; RNF8 (BioGRID) [PMID 35831895]; RNLS (IntAct) [PMID 30456273]; RPS19BP1 (BioGRID) [PMID 33961781]; S100A7 (BioGRID) [PMID 24981860]; S100A8 (BioGRID) [PMID 24981860].
CASP14 interacts with S100A9 (BioGRID) [PMID 24981860]; SARAF (BioGRID) [PMID 33961781]; SERPINB12 (BioGRID) [PMID 24981860]; SERPINB3 (BioGRID) [PMID 24981860]; SERPINB5 (BioGRID) [PMID 24981860]; SETD7 (IntAct/BioGRID) [PMID 24981860]; SFN (BioGRID) [PMID 24981860]; SLC25A6 (BioGRID) [PMID 33961781]; SLCO6A1 (BioGRID) [PMID 33961781]; SOX4 (IntAct/BioGRID) [PMID 35140242]; SPRR2E (BioGRID) [PMID 24981860]; ST6GALNAC6 (BioGRID) [PMID 33961781]; STX17 (BioGRID) [PMID 33961781]; TAF15 (BioGRID) [PMID 29884807]; TBC1D22B (IntAct/BioGRID) [PMID 28514442, 33961781]; TCF3 (BioGRID) [PMID 22354994]; TGM3 (BioGRID) [PMID 24981860]; TNIP1 (BioGRID) [PMID 36898370]; TP53 (BioGRID) [PMID 32807901, 34795231]; TRIM25 (BioGRID) [PMID 29117863]; TSPAN6 (BioGRID) [PMID 33961781]; UBE2J2 (BioGRID) [PMID 33961781]; UBQLN2 (BioGRID) [PMID 30442662]; UCHL5 (BioGRID) [PMID 21800051]; USP53 (IntAct/BioGRID) [PMID 19615732].
CASP14 interacts with VIRMA (BioGRID) [PMID 29507755]; WTAP (IntAct/BioGRID) [PMID 29507755]; WWP1 (BioGRID) [PMID 35264565]; ZC3HC1 (BioGRID) [PMID 33961781]; ZIC1 (IntAct/BioGRID) [PMID 28514442, 33961781]; ZNF154 (BioGRID) [PMID 33961781]; ZNF550 (BioGRID) [PMID 33961781]; ZNF598 (BioGRID) [PMID 28685749]; ZRANB1 (BioGRID) [PMID 33853758, 35944360]; ZSCAN12 (BioGRID) [PMID 33961781]; ZUP1 (BioGRID) [PMID 29563501].